Organism: Homo sapiens
Source: MSigDB 2026.2.Hs, KEGG legacy pathways

Members (62):
- ADH7 (alcohol dehydrogenase 7 (class IV), mu or sigma polypeptide)
- HK2 (hexokinase 2)
- TPI1 (triosephosphate isomerase 1)
- PGK2 (phosphoglycerate kinase 2)
- LDHB (lactate dehydrogenase B)
- PKLR (pyruvate kinase L/R)
- ALDH9A1 (aldehyde dehydrogenase 9 family member A1)
- PKM (pyruvate kinase M1/2)
- HK1 (hexokinase 1)
- PDHA2 (pyruvate dehydrogenase E1 subunit alpha 2)
- DLD (dihydrolipoamide dehydrogenase)
- ADH4 (alcohol dehydrogenase 4 (class II), pi polypeptide)
- PCK1 (phosphoenolpyruvate carboxykinase 1)
- LDHAL6B (lactate dehydrogenase A like 6B)
- ACSS1 (acyl-CoA synthetase short chain family member 1)
- ALDH1B1 (aldehyde dehydrogenase 1 family member B1)
- PGM2 (phosphoglucomutase 2)
- PDHA1 (pyruvate dehydrogenase E1 subunit alpha 1)
- LDHC (lactate dehydrogenase C)
- ALDH3A2 (aldehyde dehydrogenase 3 family member A2)
- ALDOB (aldolase, fructose-bisphosphate B)
- ADH5 (alcohol dehydrogenase 5 (class III), chi polypeptide)
- ALDOC (aldolase, fructose-bisphosphate C)
- DLAT (dihydrolipoamide S-acetyltransferase)
- GPI (glucose-6-phosphate isomerase)
- GALM (galactose mutarotase)
- PGAM2 (phosphoglycerate mutase 2)
- ALDH1A3 (aldehyde dehydrogenase 1 family member A3)
- LDHAL6A (lactate dehydrogenase A like 6A)
- PGM1 (phosphoglucomutase 1)
- FBP2 (fructose-bisphosphatase 2)
- PDHB (pyruvate dehydrogenase E1 subunit beta)
- PCK2 (phosphoenolpyruvate carboxykinase 2, mitochondrial)
- LDHA (lactate dehydrogenase A)
- ALDH2 (aldehyde dehydrogenase 2 family member)
- G6PC1 (glucose-6-phosphatase catalytic subunit 1)
- ALDH3B1 (aldehyde dehydrogenase 3 family member B1)
- ADH1B (alcohol dehydrogenase 1B (class I), beta polypeptide)
- ADH1C (alcohol dehydrogenase 1C (class I), gamma polypeptide)
- PGAM4 (phosphoglycerate mutase family member 4)
- ALDH7A1 (aldehyde dehydrogenase 7 family member A1)
- ALDH3A1 (aldehyde dehydrogenase 3 family member A1)
- ADH1A (alcohol dehydrogenase 1A (class I), alpha polypeptide)
- AKR1A1 (aldo-keto reductase family 1 member A1)
- PFKL (phosphofructokinase, liver type)
- ENO1 (enolase 1)
- PFKM (phosphofructokinase, muscle)
- GAPDH (glyceraldehyde-3-phosphate dehydrogenase)
- ALDOA (aldolase, fructose-bisphosphate A)
- PGAM1 (phosphoglycerate mutase 1)
- PFKP (phosphofructokinase, platelet)
- ENO2 (enolase 2)
- G6PC2 (glucose-6-phosphatase catalytic subunit 2)
- HK3 (hexokinase 3)
- ENO3 (enolase 3)
- ADH6 (alcohol dehydrogenase 6 (class V))
- PGK1 (phosphoglycerate kinase 1)
- ALDH3B2 (aldehyde dehydrogenase 3 family member B2)
- GCK (glucokinase)
- BPGM (bisphosphoglycerate mutase)
- ACSS2 (acyl-CoA synthetase short chain family member 2)
- FBP1 (fructose-bisphosphatase 1)

Set: KEGG_GLYCOLYSIS_GLUCONEOGENESIS
Glycolysis / Gluconeogenesis. Glycolysis is the process of converting glucose into pyruvate and generating small amounts of ATP (energy) and NADH (reducing power). It is a central pathway that produces important precursor metabolites: six-carbon compounds of glucose-6P and fructose-6P and three-carbon compounds of glycerone-P, glyceraldehyde-3P, glycerate-3P, phosphoenolpyruvate, and pyruvate. Acetyl-CoA, another important precursor metabolite, is produced by oxidative decarboxylation of pyruvate. When the enzyme genes of this pathway are examined in completely sequenced genomes, the reaction steps of three-carbon compounds from glycerone-P to pyruvate form a conserved core module , which is found in almost all organisms and which often corresponds to operon structures in bacterial genomes. Gluconeogenesis is a synthesis pathway of glucose from noncarbohydrate precursors. It is essentially a reversal of glycolysis with minor variations of alternative paths.
Exact source: hsa00010
